Compound: WAY-385983
Species: Homo sapiens
Database: Probes & Drugs

Targets (5):
- FTL (ferritin light chain): biochemical pActivity 4.6
- KMT2A (lysine methyltransferase 2A): biochemical pActivity 4.7
- MEN1 (menin 1): biochemical pActivity 4.7
- RORC (RAR related orphan receptor C): biochemical pActivity 6.15
- TDP1 (tyrosyl-DNA phosphodiesterase 1): biochemical pActivity 4.85
